protein-arginine omega-N monomethyltransferase activity
Schizosaccharomyces pombe, Gene Ontology annotations

Catalysis of the addition of a methyl group to either of the unmethylated terminal nitrogen atoms (also called omega nitrogen) in peptidyl-arginine to form an omega-N-G-monomethylated arginine residue. The reaction is S-adenosyl-L-methionine + [protein]-L-arginine = S-adenosyl-L-homocysteine + [protein]-Nomega-methyl-L-arginine.

Identifier: GO:0035241
Synonyms: protein arginine omega-N monomethylase activity
Parent terms: is a protein-arginine N-methyltransferase activity
Aspect: molecular function
Evidence codes: IEA electronic annotation; ISS sequence or structural similarity

Genes annotated directly (2):
- rmt1 (protein arginine N-methyltransferase Rmt1): enables, ISS; IEA
- rmt3 (ribosomal protein arginine N-methyltransferase Rmt3): enables, ISS; IEA
